Organism: Homo sapiens
Source: Enrichr library Rummagene transcription factors
Set type: gene sets mined from supplementary tables of open-access papers
Resource: https://rummagene.com/

Genes (65):
QPCT, SIGLEC24P, OAS2, AMN1, NINJ1, ARSB, ST6GALNAC2, LIMS1, MX1, TRPM2, IL2RA, CACNA2D4, CR1, TJP1, TNS3, KCTD12, EGR1, PLD1, TREML2, IFI44L, PML, MME, GASK1B, OASL, TRIM25,
IFIT2, TNF, TDRD7, RAB12, SLC24A4, EIF2AK2, SIGLEC1, SP100, IFIT1B, IFI44, CCRL2, CYBRD1, SLFN5, IDO2, IGSF3, HELZ2, NID2, COLQ, OLIG1, ZBTB47, RNGTT, CDC42EP5, CCDC112, LSS, TNFRSF4,
SIGLECL1, MERTK, OSCAR, LRRC38, TTC7B, ISLR, IFIT1, MX2, CR1L, DHX58, REC8, EBI3, NAV3, IRF9, BATF2

Gene list: PMC8020666-pnas.2015855118.sd09.xlsx-LPS 24 Chimp DRSG lowerRes-Ensemble Gene Id IRF6
Study: PMC8020666
